Phenotype: hypoxia-inducible factor-1alpha signaling pathway
Species: Danio rerio
Database: ZFIN single-gene phenotypes, by affected structure or process
Description: The series of molecular signals mediated by hypoxia-inducible factor (HIF1) in response to lowered oxygen levels (hypoxia). Under hypoxic conditions, the oxygen-sensitive alpha-subunit of hypoxia-inducible factor (HIF)-1 dimerizes with a HIF1-beta subunit (also called ARNT or aryl-hydrocarbon-receptor nuclear translocator), translocates to the nucleus and activates transcription of genes whose products participate in responding to hypoxia.
Identifier: GO:0097411
Synonyms: HIF1alpha pathway; hypoxia-inducible factor signaling; hypoxia-inducible factor-1alpha signalling pathway
Parent terms: is a intracellular signal transduction; part of cellular response to hypoxia
Aspect: biological process

Genes whose perturbation gives this phenotype (2):
- polg (polymerase (DNA directed), gamma): (increased occurrence) polg<sa9574/sa9574> ZDB-PUB-210121-11; (increased occurrence) ia21Tg + MO1-polg ZDB-PUB-210121-11
- polg2 (polymerase (DNA directed), gamma 2, accessory subunit): (increased occurrence) polg2<ia304/ia304>; ia21Tg ZDB-PUB-240421-1; (increased occurrence) polg2<ia304/+>; ia21Tg ZDB-PUB-240421-1
